mmu-miR-142a-5p
Mus musculus, Enrichr library miRTarBase 2017

Set type: experimentally supported targets of a microRNA
Resource: http://mirtarbase.mbc.nctu.edu.tw/

Genes (25):
Abcg1, Anapc11, Becn1, C16ORF91, Cd28, Cwc25, CXORF21, Epha7, Fam227a, Memo1, Nmrk2, Nr1d2, Phf3, Plcl1, Pm20d2, Six2, Slc35a1, Sltm, Smtnl2, Sort1, Srgap1, Tapt1, Tmem69, Wnt11, Wwp1
